Gene list: Autoimmune Liver Disease
Species: Homo sapiens
Database: Harmonizome dataset DisGeNET Gene-Disease Associations
Link: https://www.disgenet.org/browser/0/1/0/C0400936
Set type: disease
Association: gene-disease associations curated from genetic association studies
Measurement: genetic association by data aggregation from genome-wide association and other genetic association studies

Genes (26):
ACAD8 AFP CD1D CRP CTHRC1 CTLA4 CYP2D6 DBT DLAT ENTPD1 FLNB HLA-B HLA-DPB1 ICAM1 IL10 LMNA MAP3K14 MAP4K4 MIF NXF1 PTPN22 PYCARD SEC14L2 STS TNF
USO1
